Organism: Caenorhabditis elegans
Source: WormBase development annotations

Genes expressed at this stage: WBPaper00040986 (56):
alr-1, ama-1, attf-4, C25D7.10, C50F7.5, cdc-5L, ceh-16, ceh-21, ceh-41, ceh-43, ceh-6, cep-1, cnd-1, dhhc-10, die-1, dsl-1, egl-27, egl-5, elt-1, elt-6, eor-1, F21D5.9, fkh-4, gadr-1, ges-1,
glp-1, lin-26, lin-39, lsy-27, mab-5, madf-10, mnm-2, moe-3, myrf-2, nfyb-1, nhr-171, nhr-23, nhr-25, nhr-49, nhr-68, nhr-69, pal-1, pgp-3, pha-4, R144.3, rad-54.L2, rbm-26, saeg-2, sdz-28, sup-37,
swsn-7, tbx-8, tps-2, ttx-3, unc-130, zip-8

Life stage: 362 min post first-cleavage Ce
The time period encompassing the 362nd minute post first cleavage at 20 Centigrade with respect to Sulston's lineage tree.
Identifier: WBls:0000473
Parent terms: is a occurrent; is a C. elegans life stage occurring during bean embryo; part of bean embryo Ce
